Organism: Homo sapiens
Source: ChEA3 tissue library, heart
Content: genes co-expressed with the factor in samples of this tissue

Co-expressed genes (300):
DPEP1, POU4F1, TMEM235, FRZB, SPTBN2, PSD, CREB3L3, RSPO1, IGF2, STRA6, SOAT2, MYRF, REC8, PITX2, LY6H, MAB21L2, RHOU, LRRN2, B4GALNT4, NHERF1, APOA4, PRR5, HAND1, GPRC5C, ANGPTL6,
RBP2, SERPINE3, SFRP2, MDFI, LRFN1, BMF, NYNRIN, SLC34A2, CPXM1, SPRR2F, NME4, GNRH2, CYP2W1, ATP7B, SOWAHB, EFNB3, KRT24, PCDHB5, RPP25, KRT19, RBBP8NL, MDK, APOC3, DSG4, APOA1,
DIO3, NF1P8, DRD2, CPZ, BNC1, C2orf72, NCCRP1, HTR1E, NELL1, KB-1269D1.8, SMO, FGB, AMHR2, NPHS1, MAGEL2, BICDL1, MGAT3, CRB2, GSTA1, SLC5A12, ITM2C, FGG, FGFR3, CAMSAP3, ADAMTS19,
TCEAL5, PARD6G, MAPK8IP2, FOXP4, FAAH, LAMC3, SLC44A4, SFRP5, URAD, SLC39A5, CDH3, ACY3, EZR, PBX2, DMRTC1B, FAM171A2, SOX12, RSPO4, OLIG3, EFNA2, ASIC2, CTD-2105E13.6, LINGO1, CPSF1, F7,
CDKN1C, KIRREL2, FMO1, AC243734.1, PAK4, PDX1, KRT16P2, TDO2, ENTPD8, SLC2A1, CELF3, QPRT, NOL4L, RBP4, FGA, TMEM37, SSTR3, LLGL2, CYMP, IPO5P1, NME8, NR1H4, TRANK1, CUL7, EPS8L3,
GCGR, RBP3, CAPN6, SEPTIN9, PRODH2, WT1, LRRC61, NHERF4, KRT222, TSPYL3, DUSP9, PRR15L, MOV10, MARCKSL1, IGDCC4, CA11, SLC7A8, SSXP10, KRT8, RABL6, SLC18A3, RP11-350D17.3, COLEC11, TMEM82, KLF2P1,
PLD3, CTPS2, PODXL, SLC7A7, TMEM98, CCDC3, AMN, C1QTNF6, STMN2, SHC2, PGAP6, CLSTN3, HNF4A, VWA5A, SDK1, PMEL, KNDC1, PCDHA10, ENPP7, CLDN15, CES5AP1, IGDCC3, GATA5, RAB11FIP3, ZSWIM5P3,
BNIP5, TMEM141, ASPNAT, HOXB8, CRMP1, USP11, GPC3, ANXA8, RBP1, EVL, SSC4D, SMARCB1, NKX2-3, HOXB5, AHSG, TTYH3, PCDHB2, ZDHHC8BP, H2AX, PCDHA2, TYMS, CDC42BPG, SSRP1, WDR6, PKDCC,
FOXRED2, SYT4, TUBB, HNRNPM, IGLON5, COL18A1, DLK1, CHST13, MEX3A, ZBTB12, NRM, PCED1A, KHSRP, OLFML3, IGF2BP2, FAM163A, LIG1, RPL29, GYG2, NDN, PRXL2B, PROK1, SERPINB9, LLGL1, SCTR,
UBA1, LDB1, ASXL1, SLC13A5, GALE, LRRTM1, DNMT3A, FREM2, DIO1, SYNGAP1, SACK1H, FSCN1, FUS, PRMT6, MAGED4B, LMNB2, RNASEH1P1, TTR, FZD2, DHDH, PLAGL2, ATXN7L3, NISCH, AL049829.1, UPK3A,
TMEM255A, PTOV1, PRRT4, EHMT2, ADGRA2, MEX3D, FAM171A1, ASGR1, CDK4, ATXN7L3B, SEMA4C, EPS8L1, FGFR2, CCAR2, RPL23AP42, HNRNPUL1, MACROH2A2, MATCAP1, COL9A3, TMEM151A, NPC1L1, NONO, MVB12B, TBC1D3L, FBXO17,
KHDRBS1, COL3A1, ARSI, SLC25A6, SLC22A17, MED15P8, LCN9, APOA2, PCDHGB4, TMPRSS6, C20orf96, CCNE1, GNG8, FOXF1, DNM1, SRC, RTKN, HSD17B14, SLC39A2, COL26A1, NDUFB4P11, INS-IGF2, HAPLN4, NAP1L3, NGFR

Transcription factor: LHX2 (LIM homeobox 2)
